EHD3
Homo sapiens, miEAA, miRTarBase mature

microRNAs (49):
hsa-miR-6877-3p, hsa-miR-6819-3p, hsa-miR-8060, hsa-miR-1976, hsa-miR-7156-3p, hsa-miR-6893-3p, hsa-miR-4522, hsa-miR-1299, hsa-miR-6844, hsa-miR-362-3p, hsa-miR-3668, hsa-miR-4786-3p, hsa-miR-4732-5p, hsa-miR-7-5p, hsa-miR-7110-3p, hsa-miR-513a-3p, hsa-miR-139-3p, hsa-miR-329-3p, hsa-miR-7843-3p, hsa-miR-6867-5p, hsa-miR-3659, hsa-miR-6865-3p, hsa-miR-6832-5p, hsa-miR-5584-3p, hsa-miR-4635,
hsa-miR-516b-5p, hsa-miR-4524a-3p, hsa-miR-370-3p, hsa-miR-627-3p, hsa-miR-1184, hsa-miR-6516-3p, hsa-miR-573, hsa-miR-6864-3p, hsa-miR-574-5p, hsa-miR-4795-5p, hsa-miR-5706, hsa-miR-3616-5p, hsa-miR-513c-3p, hsa-miR-4782-5p, hsa-miR-223-5p, hsa-miR-675-3p, hsa-miR-5586-3p, hsa-miR-8485, hsa-miR-4277, hsa-miR-3672, hsa-miR-3606-3p, hsa-miR-586, hsa-miR-7109-3p, hsa-miR-3664-5p
